Organism: Rattus norvegicus
Source: Gene Ontology annotations
Aspect: molecular function
Evidence codes: IEA electronic annotation; ISO sequence orthology; ISS sequence or structural similarity

Genes annotated directly (3):
- Htr2a (5-hydroxytryptamine receptor 2A): enables, IEA; ISO
- Htr2b (5-hydroxytryptamine receptor 2B): enables, ISO
- Htr2c (5-hydroxytryptamine receptor 2C): enables, ISS; ISO

GO term: Gq/11-coupled serotonin receptor activity
Combining with serotonin and transmitting the signal across the membrane by activation of the Gq/11 subunit of an associated cytoplasmic heterotrimeric G protein complex. The Gq/11 subunit subsequently activates phospholipase C and results in an increase in inositol triphosphate (IP3) levels.
Identifier: GO:0001587
Synonyms: serotonin receptor activity, coupled via Gq/11
Parent terms: is a G protein-coupled serotonin receptor activity
